negative regulation of interleukin-18-mediated signaling pathway
Homo sapiens, Gene Ontology annotations

Any process that stops, prevents or reduces the frequency, rate or extent of interleukin-18-mediated signaling pathway.

Identifier: GO:2000493
Synonyms: negative regulation of interleukin-18-mediated signalling pathway
Parent terms: is a negative regulation of cytokine-mediated signaling pathway; is a regulation of interleukin-18-mediated signaling pathway
Regulates: negatively regulates interleukin-18-mediated signaling pathway
Aspect: biological process
Evidence codes: ISS sequence or structural similarity

Genes annotated directly (1):
- CYLD (CYLD lysine 63 deubiquitinase): involved in, ISS
